GO term: collagen type XXII trimer
Species: Mus musculus
Database: Gene Ontology annotations
Description: A collagen homotrimer of alpha1(XXII) chains; type XXII collagen triple helices acts as a cell adhesion ligand for skin epithelial cells and fibroblasts.
Identifier: GO:1990321
Parent terms: is a FACIT collagen trimer
Aspect: cellular component
Evidence codes: TAS traceable author statement

Genes annotated directly (1):
- Col22a1 (collagen, type XXII, alpha 1): part of, TAS PMID:21421911
